MAFK ESE14 MM9
Mus musculus (genes given as human orthologs), ChEA3, ENCODE ChIP-seq library

Content: genes bound by the factor in one ENCODE ChIP-seq experiment

Putative targets (1170):
KIFC1 GPX2 MTBP NQO1 NEUROG1 CTDSP1 HES1 MAFG SLC16A6 CDH5 ARMC7 ARL14 RBM28 NUPR1 PSMA5 AKAP12 THOC2 METRNL PCDHGA12 TEAD1 FGFBP1 LPAR1 TPD52L2 LY96 IFT43
PNPLA8 FAM117A ZDHHC17 MGAT4C TSNAXIP1 PAPOLB OLFM2 ATP6V1H SUFU CCR10 MKLN1 KBTBD7 ARRB2 MRPL13 SLU7 ACP2 CASP8AP2 KATNAL1 CDCA5 SPP1 AFF1 SMUG1 PRPSAP1 UBE2F PKD2
NEXN GLYCTK TIMCC UGT1A5 NEK8 SNORA2B PALM TOX4 PSMB6 ADSS1 KMO TMEM54 HASPIN LRRC28 CHODL SCO1 PPP6R3 BRCA1 PLSCR3 DAZAP2 MIR423 COX18 SMAD7 UTP4 LTA4H
MEPCE PARP1 CD276 TNRC18 ANKZF1 KLC2 TPT1 WDFY3 PGPEP1 CTSB E2F6 ZER1 WHAMM INO80 PTPRN IMPACT ELMOD3 PHLPP1 RRP36 TTC23 CWC15 MT2A PPP1R10 LRRFIP2 PRDX2
PDCD5 SGPP2 KDM4D FBXO30 DNAJB5 RANBP10 TJP2 SLC39A13 RB1CC1 LENG8 UBQLN1 CELSR3 BLCAP MRPL4 EXTL2 SNX32 PRPF4 KIF5B FLOT1 LOXL3 GAS2L3 FAF1 DOK2 EIF4E EFNA5
VRK3 SPA17 GSTM4 SHC4 POLG GTF2H2 ZBTB6 ACBD4 NAPA BMS1 NUP210L VPS13B NBR1 PIKFYVE RPS14 DNM3OS CLK1 TMEM209 SMO HEXIM1 MIEF1 PTCD3 WSCD1 LDB3 SYT2
ITFG2 SESN3 CDKN1C TBC1D23 GAPDH SLC9A1 ARL11 ACP6 PSMC3 UCHL1 ACTR1A DNAJC2 TMEM79 POLR1A TMEM40 OCRL MLST8 ATRNL1 AOX1 PSMD1 KNL1 DGAT2L6 NYNRIN PCYT1A TMED2
CHD9 PARP16 KCNQ1OT1 PLAA TRAM1 PPP2R2C MARCHF6 PSMA1 GALNT4 PIGS ASCC3 GHITM FAM156A DENND2C MFAP5 MYB SMARCC1 ABCC5 PCDH7 FUZ SLC25A30 DLL1 AFTPH NINJ2 CD151
UBR4 VIM ZNF112 KANSL2 KCNK16 ASPA MRPL55 ATP5F1A IDNK GJA1 M6PR RHBDD3 AHR WAPL CTNNA3 A4GALT ATG2A HSD3B7 TMEM243 DNAI7 SMG5 CLK3 TMC6 SZRD1 ZSWIM4
SSR3 SCML4 ZFP36 MYNN EML4 H2BC14 TMSB4X BOLA1 ANXA7 GSKIP ACTR10 DRD3 SUSD2 GTF2A1 ATOH1 PLEKHH3 PRAM1 DHRS7 TEX26 BTN1A1 LRRC17 PPIG TBCD STAM2 VAT1
MRPS18B SHROOM3 WSB1 RPL14 GCLM CSN3 SLC25A38 CCDC77 ARRDC3 DCAF17 SMARCD1 TMTC1 SCRT1 SIAE CDK16 CNOT2 ACTB S100A10 AMMECR1L KDM5A TLL1 DYNC2H1 SMIM3 RNF32 QSOX1
WDR62 SH2D5 BRMS1L ETV1 DSTN CLDN11 CBR3 MIAT PRR13 CYB5A FBRSL1 NOL11 NOL10 CCDC88C POLD2 PXMP4 SFRP4 POLR3D TMC8 NTMT1 AGBL5 VMO1 AKR1A1 CLPX HS3ST2
NEK9 CFAP43 FOXD3 WDR91 ACAD11 MIR23A PSMD11 MASP2 LRP1B BICDL1 DYSF NUP50 PCYOX1L SUMO3 TRIT1 TM2D3 IRX6 PLCD3 NPM3 MIR24-2 AP2M1 MYC DOP1B RNF121 TDRD9
TBC1D16 TUBB4B MLLT11 RREB1 KSR1 NRDC CASP4 MACROD1 TIMM13 SRRT DENND6A SSBP3 SLC40A1 ABHD14A SCPEP1 ZBTB8A GABARAPL1 THEM6 LRRC52 UPK3B MRPL24 SNORA17A ABCF3 IRF2BP1 PATJ
TMX2 LSP1 CAB39L KCNH3 CATSPERT DMC1 AMPH CDC26 GAS5 TTC19 CSF1R PTOV1 NDUFA5 SLC18A1 PRR7 TRAF4 MIR93 MIR27A RS1 SACM1L KMT2B MRGBP MYO1A SFXN5 POLR3E
TCF7L1 PLA2G10 HNRNPF GDI2 STK40 MCF2 DOK1 NECAB1 GADD45G EYA4 CHD4 HECW2 ZNF235 HSH2D ANG CNPY2 TMEM231 PMF1 ARL16 CLIC4 PIWIL4 ZBTB37 FUBP3 NPLOC4 SRP19
NUDT12 METTL8 DDIT4L SMARCC2 GRHL3 CORO1C KIF1A MAPK1 LPIN1 KAT8 UFL1 CTSD PF4 PCGF6 SNRNP70 BAHCC1 ARHGEF12 LRRC61 MIDN VPREB1 HOMER1 SP3 RAB30 PRKAG3 MAP4K4
SSC4D ANKK1 MRC1 TIPARP TIA1 SNHG1 HTATIP2 MNT TXLNB PKN3 ZMYND8 SLC39A4 TEX2 GPR25 EVI5 CDC42EP3 RLIM MIR214 BLMH KCTD11 RERE KLF7 MBD3 SNX6 YJU2B
MRM2 NAA30 DDHD2 CEP95 MRPL27 ROCK2 ZBTB45 BDP1 LDLRAD3 NMS MIR22HG SNORA17B NACA NODAL FGD4 USP29 MSH6 DDX3X AGFG1 FIS1 NDFIP2 IFNE CLASP1 RHEB HIVEP1
TRPM4 NARS1 CLVS2 HSPD1 PDHB NFAT5 ZDHHC5 HSPA12A ARSG MIR25 PFN2 UBA3 H4C8 CDH10 NEK7 SPG11 HEXIM2 ACSM1 CEP76 CEP120 BTBD9 TRIM54 NUDT6 ARHGDIA KLC1
TEX14 SOX10 RLBP1 BTBD19 AOC3 PTGES3 TOMM5 ANKLE1 LRTM1 VPS29 LAMC1 EIF3D KEAP1 PTPN3 SPMAP2 DOK3 RTN3 ANKRD28 XRCC5 MAGOH CRMP1 OSTF1 CENPU MKI67 SRGN
YBX1 ATF1 MIR22 RASIP1 MRPL17 MYOF RTN4RL2 KCNA1 RTCA PSMD5 NRXN2 ZSCAN21 CHUK GPC5 MAPK15 DNAJC28 CALM2 NUMBL IGF1 UPP1 LAYN ATG9A PEPD PRDX6 TNRC6A
COL5A3 FNTB TRMT61B CDC42SE1 EME1 ALKBH2 TSNAX CDK19 LAMA5 TMEM11 CLTC ATPAF1 PITHD1 GMNC CTNND1 CXCR4 MYL6B COMMD8 RGS7BP MLEC XRCC4 ADPRM ACSS1 TNFRSF10B SH2D7
ANGPT1 LRRC2 VPS51 FABP7 PIR ECT2 BIRC6 TPM4 ILF2 ENSA SLC48A1 TXNL1 FTH1 S100PBP SOD1 SNHG11 SOX8 RANGAP1 TRPC2 PRKAA1 FOSL1 DDX5 TNPO2 GSC RAB40C
NMRK1 GATB NFE2L2 ME1 CBX6 HSD17B2 PFKL CCDC40 GTPBP1 RNF125 GAK POLR2C AFG2A LYPLAL1 SLC19A2 CEACAM18 ALDH9A1 ACTRT3 BTC TWF2 EI24 ASF1A SRP14 TMEM167A ACSS2
CRYBA2 VPS13A CCDC121 PSME4 CFDP1 EWSR1 TRAPPC3 DNAJB9 NSRP1 RGCC SERF1A RFX3 HERPUD2 PPIB UBA5 EIF4EBP1 GIN1 PRIMPOL DBF4 TNNC2 SNORD1B RAB13 SLC30A1 FOS ART1
IDH1 PSMD7 BSCL2 PRAMEF8 CXCL10 SLC7A9 STMN2 SETDB2 TRIM25 GSTT2 ARSJ ZNHIT3 SLC43A1 LGR4 REV1 IL6 GRB10 CCDC174 UBL3 DYNC1H1 FGL2 FSD2 PANX2 PARL ATG2B
TTLL8 TWIST1 PRPF19 CIRSR MIR148A CYSLTR1 ARHGAP39 RTEL1 SNORD17 PSMB3 MXD3 SNORD1C DIS3L PON3 FBXO2 MSN HES7 COL16A1 CYP7B1 TMEM87B ANKRD23 AGGF1 FAM131A SLC3A2 SLTM
C1QTNF1 YARS1 CLP1 FAM13A RAD9B TOB2 CXCL5 TACC2 MORC1 TARS1 HSPB8 NARF RAD23A TMEM175 SEC61B IPCEF1 TGIF1 EML3 RBBP7 FADS2 KCNJ12 SOCS1 SNX10 CHCHD5 ASPSCR1
ALKBH5 CDC25A CPXM1 MAPK8IP2 EPDR1 MPC1 RNASE4 PRDX1 EFHD2 TCAIM P2RY12 MMP9 KRT8 KY NOL3 NTN3 EVA1B ENO1 FDPS UBE2V1 DPAGT1 ADRM1 PROB1 PSMD3 CIDEC
FBXO44 MAFF LRRC25 RAB11A ING1 ALG2 ANGPTL6 SLC30A7 SV2B ANKRD55 B3GNT2 BIN1 VCP CRY2 BACH1 GABBR1 COX16 UBE4A ROM1 PLEKHG2 PLA2G6 TOMM20 SLC11A1 LRRC4 DYNLL1
CAPN8 MITD1 MED25 LANCL1 PHF5A PPM1F ARL14EPL POLN ADNP2 TSPAN12 ERCC1 SEC24D ADAMTS8 SLC25A4 SECISBP2 DPM3 PHAX SOCS3 MRPL30 EXOC4 BCL2L11 TSPYL5 NUDT1 TREX1 PSMD14
TMEM256 DDX27 ABCB6 THRA ACADL COX20 CTDP1 NPR3 URM1 BTF3L4 SLITRK1 PPP6R2 TBK1 PDZRN4 PHLDB3 SNRNP48 RPS20 PSAP ZFAND5 RBM27 CSNK2A1 GNG2 SPRR1A TNPO1 FLNC
CSDC2 MYD88 MED11 DRC3 PCGF2 CKS1B LGALS12 NOP2 BNIP3 MIR760 MRPL1 UBQLN2 POC1A DAXX L1TD1 STAR ELF1 UBC HACD3 BRD2 G3BP1 ASS1 P2RY13 ZCWPW1 DOCK9
SNORD8 CEP55 CYP1A2 GPX4 ATP1B1 UTS2R SRRM2 GPRASP1 ZSWIM7 SNORD1A CLIC5 TLCD1 C1QB SETBP1 CAVIN3 VPS50 PTX3 FAM219A EFCAB10 PRMT5 GNAI2 SLC25A51 OOEP MS4A10 PLD2
OAF SNRPC HAUS3 IRF2BP2 GADD45A MAPK6 H3C6 CASP3 ELMO3 ALDH6A1 TOM1L2 CD7 AGRP SHMT1 DRC7 ASCL2 LRATD1 EIF5A ELOC ERCC4 MAGEB16 USP10 SPTA1 RMND1 SHKBP1
KDM6A SND1 LRP2BP BTBD3 NF2 MIR149 SETD1A PHF21B ALDOA ATP6AP1 FABP3 GSR SPRY4 ALG13 H2BP2 ESRP2 ZBTB7B SQSTM1 ETV3 LDHB MCM5 PSMC1 WBP2 PSMD12 ZWINT
KPNA1 SEC24C SULF2 GJB2 DHRS3 TAFA2 PGRMC2 TREML4 ZFAT CCNK DLEU2 MFSD6L TMEM126A EHBP1 GNG3 ZNF496 PAFAH2 GAA DNAJC12 GTF2I RENBP UBA2 TSPAN9 AARD PPP4R1
TRIM41 RPS29 EPC1 MCCC1 MDC1 TFDP1 STX12 ACP5 TXNDC12 AP1M1 ETV5 CRLF2 LRP8 GSTA4 SLC12A8 BEND6 PLEC FAM107B SETD3 IDH2 PSMA6 PMM1 ZBTB7A C1QA TOMM40L
NANP SLC35F6 ARMCX5 CANX TAF7 SNX13 SPATS2 PUS10 FBXO31 FETUB PXT1 MFSD11 HFE NDST1 HP1BP3 CACNA1A TIGD4 GNPDA1 MIR34C SLC2A7 PCBP1 CITED2 ARMC5 TIAL1 CHTF8
PSMA3 DHX35 SYTL1 SLC61A1 SRSF2 H3C11 MCTS1 PTCH1 KLK5 ERAS MYH14 PARK7 RYR1 ZBTB5 PGRMC1 MTMR4 ING4 CDH7 YWHAG SLC7A11 NT5DC1 KCNC3 ERLIN2 MDM2 CHPF2
PSMC5 TMEM154 PEX13 RUFY3 LAMTOR4 VANGL1 HNRNPUL1 HRC ZFPL1 RAD51C KCNRG FAM168A MDN1 SHC1 TMEM9B OTULINL SGK3 FRG1 TFE3 UHRF2 NLRP3 ATP6V1B2 SDS SLC22A4 ZNHIT6
MT3 SNTB2 ABHD14B SEMA4B TMEM102 LIN52 CD52 MTPAP ETFRF1 MIR34B ULK1 APRT FGF11 SRXN1 ETFDH HSPB3 PPIP5K2 TRIM35 FBXO5 IER3 ANKRD36 NT5C1A HSPE1 PEG3 CD164
VPS28 PAK2 PDGFC SLC2A9 BLVRB SLC34A3 CCDC126 SLCO4A1 MED19 LARS1 MMADHC MIR335 SLC38A9 GTF2H1 BBS12 ARHGAP22 UBB AKIRIN2 MSI2 CRLS1 TNP2 AARS1 CAPNS2 PRDM1 HPS5
FTSJ3 KLHL34 PSMG2 GPAT4 MLH3 PLXDC1 UQCC5 SELENOP LYG1 SRRM1 SNAI3 NPAS4 ACO2 TCF4 RETSAT MIR339 SLC46A3 WBP4 RAB2B ANK3 RBP1 SCRN3 AP1G1 SLC25A40 BCAR1
ALOXE3 C1QTNF6 PSMC2 MAMSTR MPP4 USP14 GSTP1 XPOT RASAL1 ACYP2 FPGS HGS TMEM37 NDUFS7 PRPS1L1 LAMP2 NEFM NHSL1 MYBL1 DPP7 FIZ1 ASB15 POC1B DNER MOCOS
CSN1S2AP TMC1 SLC43A2 RASGRP3 DYNLT4 TBL1X TIMM10 TMC7 AKAP7 ABHD2 GM2A TMED1 MANF MIR106B REEP3 CC2D1B VDAC1 ICOSLG SLC6A6 NEMP1
